TG(22:2(13Z,16Z)/20:1(11Z)/20:4(8Z,11Z,14Z,17Z))
Homo sapiens, Harmonizome dataset HMDB Metabolites of Enzymes

Link: http://www.hmdb.ca/metabolites/HMDB54456
Set type: metabolite
Association: protein-metabolite associations by manual literature curation
Measurement: association by literature curation

Genes (34):
- APOA5 (apolipoprotein A5)
- LIPA (lipase A, lysosomal acid type)
- CETP (cholesteryl ester transfer protein)
- PNLIPRP2 (pancreatic lipase related protein 2 (gene/pseudogene))
- CEL (carboxyl ester lipase)
- DGAT1 (diacylglycerol O-acyltransferase 1)
- SLC27A1 (solute carrier family 27 member 1)
- MGLL (monoglyceride lipase)
- APOC3 (apolipoprotein C3)
- PNLIPRP1 (pancreatic lipase related protein 1)
- LIPF (lipase F, gastric type)
- CD36 (CD36 molecule (CD36 blood group))
- LIPC (lipase C, hepatic type)
- MOGAT2 (monoacylglycerol O-acyltransferase 2)
- CPT1A (carnitine palmitoyltransferase 1A)
- P4HB (prolyl 4-hydroxylase subunit beta)
- MOGAT1 (monoacylglycerol O-acyltransferase 1)
- MOGAT3 (monoacylglycerol O-acyltransferase 3)
- APOA1 (apolipoprotein A1)
- PNPLA3 (patatin like domain 3, 1-acylglycerol-3-phosphate O-acyltransferase)
- LIPE (lipase E, hormone sensitive type)
- MTTP (microsomal triglyceride transfer protein)
- APOA4 (apolipoprotein A4)
- DGAT2 (diacylglycerol O-acyltransferase 2)
- APOB (apolipoprotein B)
- LIPG (lipase G, endothelial type)
- PNPLA4 (patatin like domain 4, phospholipase and triacylglycerol lipase)
- PNLIP (pancreatic lipase)
- LPL (lipoprotein lipase)
- APOE (apolipoprotein E)
- CES1 (carboxylesterase 1)
- CPT1B (carnitine palmitoyltransferase 1B)
- CPT2 (carnitine palmitoyltransferase 2)
- PLB1 (phospholipase B1)
